Organism: Canis lupus familiaris
Source: Gene Ontology annotations (part 1 of 2)
Aspect: cellular component
Further genes annotated only to more specific terms: 969
Evidence codes: EXP inferred from experiment; IBA biological aspect of ancestor; IDA direct assay; IEA electronic annotation; ISS sequence or structural similarity

Genes annotated directly (18):
- WWTR1 (WW domain containing transcription regulator 1): located in, IDA PMID:21205866; ISS; IEA
- CASP14 (caspase 14): located in, IEA | part of, IEA
- YAP1 (Yes1 associated transcriptional regulator): located in, IDA PMID:33730553; IEA
- MAPK14 (mitogen-activated protein kinase 14): is active in, IBA | located in, ISS; IEA; ISS PMID:10601328
- MYC (MYC proto-oncogene, bHLH transcription factor): is active in, IBA | located in, IDA PMID:19545562; ISS; IEA
- CASK (calcium/calmodulin dependent serine protein kinase): located in, IEA | part of, IEA
- RGS10 (regulator of G protein signaling 10): located in, IEA | part of, IEA
- FOXI3 (forkhead box I3): is active in, IBA; IEA; ISS | located in, IEA; ISS
- PGR (progesterone receptor): is active in, IBA | located in, IDA PMID:11282275; IEA
- HIF1AN (hypoxia inducible factor 1 subunit alpha inhibitor): colocalizes with, IEA | is active in, IBA | located in, IEA
- PDGFRB (platelet derived growth factor receptor beta): located in, ISS
- KLHL22 (kelch like family member 22): colocalizes with, IBA; IEA | located in, IEA
- TJP2 (tight junction protein 2): located in, IDA (part of kidney epithelial cell) PMID:20868367; IEA
- CTNNB1 (catenin beta 1): is active in, IBA | located in, IDA PMID:33730553; IEA; ISS
- USP11 (ubiquitin specific peptidase 11): located in, IEA | is active in, ISS; IBA
- QKI (QKI, KH domain containing RNA binding): is active in, IBA; IEA | located in, IEA; ISS | part of, IEA
- IL33 (interleukin 33): located in, EXP PMID:10566975; IEA | part of, IEA
- BCL2L2 (BCL2 like 2): located in, ISS

Genes annotated directly: located in, IEA (2692):
A0A8I3S7W7, ACBD6, CENPW, LOC481849, CTBP1, OTUB1, ZFP36L2, ZNF536, CTPS2, ZBTB14, GARIN3, TNFAIP1, A0A8I3NJH8, MAGI3, FLYWCH1, PAN3, ELOC, SMAD7, MTA1, CASP7, DCP2, PARP9, DERA, RBMX, A0A8I3NL68,
NAA20, SLC11A2, RBM22, CENPT, UBE4B, LOC100686484, ITK, NPAS2, RCOR3, MARND2, SESN2, GINS3, ANAPC16, SPHK1, MED26, SOHLH2, A0A8I3Q0X3, ZBTB8B, SRRM2, METTL14, PPP6R3, STAG3, GINS2, DBF4, LTA4H,
KDM3A, SAP25, DNAJC7, PNRC1, BRMS1, TENT5B, SMC2, POP4, NUP43, STPG1, ILK, ZNF606, GATAD2B, IVNS1ABP, WDR12, ATOSB, HELB, JADE1, EXOSC10, LRWD1, ANAPC13, MYSM1, TSN, IMPDH1, DPY30,
A0A8I3MZ12, ZBTB34, IPO7, TEKT3, TPR, CENPN, PRPF38B, GRM1, TBX18, RAD50, ETV7, STK3, OLA1, HDAC9, A0A8I3NVY6, TLK1, VPS25, CDC40, BCAS3, CENPC, MED4, A0A8I3NGX3, STOX2, PATZ1, SAP130,
PHACTR1, SIN3B, PPM1G, CCDC89, MED10, AFF3, HMBOX1, A0A8I3S587, HES1, ZNF784, SLC7A6OS, GMEB2, CNOT1, PARP2, A0A8I3S594, PPP1R10, CDC6, BAZ1A, KHDRBS3, HECA, CDKL5, A0A8I3MHB1, MYLK3, PAF1, BTAF1,
ZC3H14, MORF4L1, NUMA1, KMT2E, SMPX, RPAP1, DLGAP5, U2AF1L4, TCEA3, APPL1, A0A8I3PZE8, CENPS, EIF3K, A0A8I3S472, CREB5, RNF11, FRK, TRIM8, ZNF81, PPP1R13B, CDKN2AIP, SUDS3, DHX35, BRSK1, SLIRP,
RIOX1, TXNL4A, RARG, ASXL1, PARP3, SF3A2, PHF24, SUPT5H, HUS1, SLX4, MEX3A, NAA30, CAVIN1, PCNA, A0A8I3P0X2, SPATA4, FUS, SYCE1, CHMP4A, RBPJ, RCC2, TBCB, A0A8I3PG39, THEMIS2, TIA1,
UBA6, ZNHIT3, DCP1B, YWHAG, WAPL, WAS, DHX33, PARP11, TSLIG3B, LEF1, ZDHHC20, CPNE2, ELP6, EBF4, HACE1, UBE2B, TAF1, SVIL, NFKBIA, AIMP2, PARP4, MAGED1, PHF6, NGDN, TCF7,
ZMAT1, VGLL2, RIDA, POLR1B, ZNF280C, INTS5, TAF12, DUSP29, BARX1, ZNF200, TNK2, WBP11, USP48, ASXL2, A0A8I3QBL2, TRIM11, LOC119863914, IRX5, LOC119865621, MRI1, A0A8I3MMA4, PARN, ETV2, PSMA5, LOC484540,
S100A9, ARID3B, BAP1, EIF4E, TRMT5, FRA10AC1, ZNF462, PYROXD1, CENPM, STAG1, A0A8I3RUN5, MED21, ASAH1, ANKRD17, CPEB2, ZNF622, POLR2B, ARX, FKBP6, LOC100684393, NANOS2, TK1, PRMT7, DNAJC1, MICALL1,
A0A8I3S3M4, HHEX, SIAH1, EAF2, EPC2, PAX2, LOC119876667, ZNF236, ANKHD1, MAF, A0A8I3P559, A0A8I3NPQ2, CLDN19, STPG4, RGS3, AIFM2, ANXA8L1, RFX8, SDE2, GNL3L, UBE2K, SUV39H2, PIAS2, USB1, TSEN2,
TTC5, A0A8I3Q9G0, A0A8I3NSX3, CAPG, LOC119864915, UBQLN4, GLRX3, TEAD1, TBP, TCF7L1, TRIM22, IMPDH2, MMS19, ZNF423, TRPM6, ESRRB, SRPK2, POLR2C, LSM1, ACTR8, HBP1, NOTO, CTNNA3, IKBKB, PRMT3,
NUP160, GADD45G, A0A8I3PS87, U2AF1, CDADC1, C2orf49, UBL4A, PAGR1, POU5F1, LOC119881794, THAP1, A0A8I3RVI2, SPEG, PDPK1, HSPA5, MLLT10, SPAST, SH3BGRL3, PLAAT1, NFE2L1, SGO1, ERCC5, MED11, ZNF215, STK17A,
A0A8I3S522, IFIH1, XRCC5, LOC102151298, VGLL3, EEIG1, XAB2, TOX2, BANP, RGS20, SOX5, KDM4B, KDM3B, DDX59, RBM17, NUB1, HDAC3, TAF6L, RBM23, PDX1, ANP32E, UTY, NFATC3, TRIM25, A0A8I3S643,
CUL3, PKDREJ, WWP1, A0A8I3S415, A0A8I3N5H2, HIPK1, POLR3H, TRAPPC12, A0A8I3NQC7, PPP2R1A, ASB7, ZNF592, LGALS12, S100A13, SUZ12, ZNF182, PAX6, CBX8, A0A8I3NNK8, GCK, TAF7L, HSF1, CPEB1, DNA2, HNRNPA1,
ATXN7L3, SNRPC, A0A8I3RZF2, RBL1, ZNF674, PRKACB, BRF1, DDX39B, MKRN2, A0A8I3PLW9, LSM7, AIFM1, SMAD6, MED6, ARPC5, ZC3H7A, ZNF800, POLR2A, ARMCX3, POLR3C, CASP2, RNF2, SH3RF2, MORF4L2, DUSP21,
LHX9, CBX3, RAG2, PPP4R3B, KDM1B, ILF2, TENT5C, PHB1, POLR3D, PPIE, POU3F2, IZUMO4, FBXL4, IRF2, UHMK1, SCAND1, MGMT, MCRIP1, ANKRD11, LOC119877638, A0A8I3PRT5, RAVER1, PPP2R5E, A0A8I3RX21, SCAND3,
ZBTB35, DICER1, A0A8I3PTW2, BCL6B, TAF10, VTN, BFAR, AIF1, FHL3, CAPN7, MBD3, TARDBP, A0A8I3MBE8, ZNF532, ETV4, A0A8I3NTD5, MLLT1, CCDC62, LOC100687152, DTNBP1, A0A8I3RRI1, GPN3, GINS1, ABHD14B, CCS,
STRIP1, NAP1L5, TRA2A, ANAPC1, RBM19, MBIP, ZNF648, ZMAT2, CTDSPL2, TOP2A, PKN3, TCEA1, RD3, GATAD2A, BABAM1, LACC1, USP31, EXOSC5, HDAC5, NUDT5, A0A8I3PK34, A0A8I3MRH1, EEFSEC, PPP1R11, MIER3,
ZNF699, WDR11, A0A8I3P7J3, SUPT3H, GRWD1, MEIS3, LOC111098242, TIAL1, KHDC4, A0A8I3S9Z7, GPATCH3, E2F8, A0A8I3NEW3, TEKT4, LIG4, ZNF618, SLX1A, CDCA7L, A0A8I3RTJ5, INO80, LOC478089, HOXA11, AHCTF1, MAPK4, ELL3,
UBE2E3, PTPRN, ARID1A, A0A8I3P431, POLA2, LOC484933, RBM24, ARHGAP19, SCML1, ZNF526, HEY1, SLU7, SLC30A9, TNIP1, NOB1, CFAP36, RUNX3, SSUH2, NIF3L1, SAAL1, NELFE, TCF3, DHX38, LOC119876134, MIS18BP1,
ARRB2, TBL1X, PIP4K2A, GLMP, ORC5, CFDP1, NXT2, CACTIN, TEKT5, LOC106558132, DYNLT3, YEATS4, CHM, CSRP2, PLK2, SELENBP1, NKX2-2, ACTL6B, CCER1, A0A8I3N2N4, AATF, RMI2, LOC119868754, CATIP, A0A8I3NXY6,
CDCA8, FTSJ3, PPP2R5B, RBM4B, SRRT, CBX6, UTP3, INTS9, NDC80, MEX3B, A0A8I3P8C1, SNRNP40, NMD3, A0A8I3NHH2, UBASH3B, SNW1, CNOT9, RPSA, LMX1B, A0A8I3PL19, TRERF1, HES4, A0A8I3Q811, EIF2B5, RUNX2,
RRS1, PLCB3, METTL13, TAF9B, TAGLN3, RNASEH2B, LOC102154136, LOC491791, LOC100688969, SEM1, PITPNM1, POLR3GL, LUC7L, DCK, ADAD2, POLR3A, LOC100683646, CBFB, EIF4G1, DHX15, PES1, VIRMA, GTF2I, UCKL1, DZIP1,
USP42, PLEKHA2, CBX2, STK40, LUC7L3, TFPT, A0A8I3P279, ANKK1, TEKT1, RANGRF, EDC4, AGFG1, CTNND2, SETD1A, TASOR, PRKCE, KAT2A, PHF14, MSL3, EYA4, A0A8I3N6A4, GFI1, VPS37A, CIAPIN1, ITGB1BP1,
ERCC6, LOC119868166, MECOM, THOC7, PYGO1, A0A8I3S302, LOC477441, PPP1R13L, ERCC2, CNOT3, CDK14, CTCF, SNRK, A0A8I3PTV2, ARHGAP35, TCF25, TPP2, ZNF629, A0A8I3MV83, DYRK1B, KIF11, KCTD10, MLH1, ZCRB1, HOXB4,
MBLAC1, GNAI1, HNRNPM, CSTF2, A0A8I3N710, HDAC6, SDR16C5, ZNF48, A0A8I3NES3, CGRRF1, A0A8I3NJR5, E2F3, ZNF432, HTATSF1, XRCC4, CTPS1, IFT74, DKC1, A0A8I3MEE3, LOC111098753, PPP4R3A, TIPIN, CPSF3, HMGXB3, POLE3,
CECR2, FSD1, TMPO, TAF4, ZNF639, RIPK3, WWOX, LOC119867740, TAL1, UHRF2, A0A8I3Q7Q0, PRC1, PIK3C2B, A0A8I3PBK6, EMID1, ARPC3, PRPF31, NAA38, ZNF346, A0A8I3PBG7, KAT5, NPM2, PIDD1, TAF2, MIS12,
NME7, TTI2, UPF2, ZNF572, HMGA2, ZNF655, LMCD1, S100P, EDF1, A0A8I3N1C0, MED23, TAF8, MALT1, NOL11, A0A8I3MNY1, CRHBP, ASPM, MAP2K7, KIF14, HPSE, MED27, SUPT7L, DR1, SLFN14, KATNBL1,
A0A8I3ML56, LYRM4, BUD31, OTP, MLLT3, H1-6, NTMT2, TRIM45, RMND5B, GTF3C5, RANBP3, POLR1A, RBMX2, CAMK2N2, SMYD4, RAB3IP, BCLAF1, APAF1, PICALM, PRKN, RPA2, PSMC1, PRPF19, RITA1, PCBD1,
COPS2, TMEM115, CSRP1, CTNNA1, PIK3R5, LOC119867725, SENP6, SYCP2, PDGFRA, POLR1F, POU6F2, FHL5, NTAN1, HDAC1, LOC102152097, S100PBP, ARL2BP, A0A8I3RPQ2, GEM, MBD2, SPDYA, H1-10, A0A8I3S7N3, DCAF12, CYCS,
YTHDF2, GTF2A1L, DDX19B, STYX, ZNF45, HEMK2, GLRX, LOC610048, ZCCHC7, FAM110A, POT1, MIF4GD, SLC39A9, N4BP2, PUF60, CREM, SERTAD4, ALKBH5, DPF2, SF3B1, PPP1R16B, RPS13, IL16, RNF112, RAI14,
KDM5B, POLR2D, RMP24, H2AZ1, IKZF4, TBPL1, SCAF8, PARP15, DUSP12, A0A8I3RV79, NIP7, ELP1, PLIN2, HYPK, PDCD5, LZIC, ERCC3, ADCY10, LOC102156002, SNRPF, INIP, DRG2, RBM39, FBXO11, ARVCF,
FXR2, PRPF8, LOC119877479, ZC3H12B, A0A8I3N362, BAG3, A0A8I3PXN5, A0A8I3MZW6, TCF4, ZMIZ1, TAF9, NELFB, JUNB, UBASH3A, RARB, SP8, SETX, GRHL2, GTF3C6, DAZAP2, TXNRD3, SLC5A5, A0A8I3Q3D9, ACACB, UTF1,
A0A8I3PV02, A0A8I3MRI2, CIB1, A0A8I3PF49, LOC111094819, ZKSCAN7, ZMAT4, H1-1, POLR2H, AQR, PRAG1, PPT1, SAXO6, MAP2K1, WDR74, MAGI2, ESPL1, BCL9, A0A8I3P1W1, PDS5A, APLP2, ZBP1, AFF4, SIVA1, RBBP5,
MEF2C, NOX4, CHAMP1, NR2F2, NLRP3, NIPBL, ANKRD2, AMIGO2, RFX3, A0A8I3S6U6, ZNF566, YAF2, FANCC, NUP98, CBX1, TERF2IP, NOTCH2, NOTCH3, NXN, A0A8I3MSA4, TESC, PRKCA, LSM4, ALOX5, RPS25,
NPEPPS, A0A8I3MZV1, VPS72, OSER1, OAS3, DNAJC27, SNRNP27, EFTUD2, DYNLT2, MVB12B, LOC119868259, MBD6, A0A8I3NSG4, SGTA, CSTF1, A0A8I3S2G7, POLR3F, UHRF1, HCK, A0A8I3PQF5, ELAC2, GLI1, EGFR, GARIN2, KANSL3,
CERS5, OGDH, APPL2, SF3B5, DFFA, MBNL3, CENPL, ZNF772, KLF4, UBE3D, ZRANB1, SH2B1, SUPT6H, PLAGL1, PCGF2, CIDEA, AP5Z1, TEAD3, XRN1, ADARB1, CASP6, A0A8I3S585, UBAP2, PTGES2, MED1,
FNDC8, LARP7, BCAS2, DLC1, RGS13, HDAC4, A0A8I3RT57, STOX1, SP2, TOP1, ANKRD16, OTUD4, ESRP1, CDK7, LOC119874741, TERF1, COIL, SIX5, THUMPD2, HELZ, MED14, ADRM1, XPO6, A0A8I3Q0S2, SMAD5,
APPBP2, TP73, A0A8I3S188, A0A8I3NBW8, ZNF524, A0A8I3N2X6, A0A8I3MQ91, DDX54, ZNF579, NOTCH1, DRG1, RPL15, ZNF697, SNRPE, SF3A1, PPIL1, CDKL1, JMJD7, AEN, UNC45A, ESRP2, SMAD9, SNTG1, ALDH7A1, ZBED4,
RAD51D, VAX2, UCHL5, MED7, FGD2, SCML4, LOC119881670, PSMC5, ZNF740, PRPF6, PYGO2, RALGAPA1, A0A8I3RXC9, PROP1, EHMT1, POU2F2, LOC488929, TDP2, LOC119866666, DNAJA3, MOV10, TBX3, RPS27, TTN, KMT2D,
ASH2L, ACD, IFT27, ZRANB2, A0A8I3Q4B6, SAMD13, A0A8I3NI14, MCMBP, NAA40, SHOC2, BABAM2, PITX2, E4F1, GAMT, HCFC2, UIMC1, BHMT, FANCF, CENPO, KAT7, MMS22L, TDRD3, ERCC1, RCBTB1, A0A8I3PB68,
STAU2, UPF3A, RBL2, DDX39A, PITX1, INO80C, SNRNP70, RAD21L1, CERS2, PRDM11, ASXL3, PTPN14, CHD9, SMG6, HNRNPH3, ARL3, A0A8I3N3J2, RECQL, SMTNL1, RNF122, LOC487476, CEP57, SRSF7, KCTD19, POLA1,
RB1, TDRP, MYT1L, SOCS7, A0A8I3PAZ5, NCOR1, PWWP2B, TRIM32, ZNF512, SREBF2, SESN3, SPC25, TRIM63, RPA1, DBF4B, PGM2, ZNF410, STAT5B, CENPX, POU4F2, PDCD11, EIF3E, EPC1, PADI4, ANKRD42,
GRAP2, SNRNP35, MGRN1, MIDEAS, ZC3H10, A0A8I3S0P2, CPNE3, METTL4, ZRSR2, MINDY3, ACTR6, TCTN3, ANKRD49, ZC3H12C, PXT1, OTUB2, CRCP, XPOT, CHCHD10, ZNF311, CSTF2T, POLR3K, MEX3C, BTBD7, RPA3,
DHX16, PLCD4, POLR3E, CCNY, HDLBP, A0A8I3NBV4, RENBP, RYK, ZNF789, AZIN1, GINS4, LOC100688619, MICAL2, LYN, KMT5B, A0A8I3P2I6, LMNB1, SORBS3, CARM1, PBX4, STK36, MNDA, A0A8I3MSL0, A0A8I3S3T7, LOC119868772,
ZBTB38, FAM53B, NCOA3, DEAF1, WDR18, NRBF2, STEEP1, SPIB, ATP1B4, SCAPER, PLRG1, ANXA6, TRIP6, ZNF630, TOPORS, EP300, KIFC1, SRFBP1, NBN, PELP1, ZC3H4, QRICH1, TRIM55, NKX2-5, MPHOSPH10,
PRDX6, HMG20B, FAM193B, ZBTB32, CUL2, USP50, FRAT1, NUP205, NAV2, YAE1, THOC5, SIRT2, LSM10, PPIL2, ARNT2, ZMYM3, LOC106558049, ZBTB21, SET, SNRPA, SMARCC1, NAP1L1, RTF1, NR5A1, ARL4D,
A0A8I3PWT6, MUC1, ARK2N, SH3BP1, GCH1, PRIMPOL, MAML1, MNAT1, PLK5, DUSP10, INTS7, RAPGEF5, TATDN1, E2F2, AFMID, CMYA5, ZNF787, CCN5, LOC119877459, FAM120C, NFRKB, DIS3, FHOD1, SKP1, CHMP7,
A0A8I3QPR4, RBM14, A0A8I3PP45, TUNAR, A0A8I3MFT5, EPS15L1, WDR62, SIAH2, RGS8, APOBEC1, PANK1, ZIC3, ZNF207, A0A8I3P4A2, NOC2L, ELL2, CLIC4, MACO1, HIP1, MCL1, INTS10, SPC24, DGKQ, ELOB, APC,
POLR2E, CSNK2A2, TAF6, BMI1, NKRF, A0A8I3MGP6, A0A8I3NVB7, ZNF451, EFCAB6, NDUFA13, RNF14, RAMAC, POLR3B, CPNE7, PLEKHA1, BNIPL, SFR1, HOXC12, GTF2H5, LOC100688087, RSBN1L, STK4, DCAF8, LSM11, HOXC4,
CMIP, ZNF296, MRE11, HOXD4, RPL22, ZFAT, JUN, CAMK1D, NUBP2, BRD3, CIDEC, TRIM27, DPH3, AGAP3, A0A8I3NRS6, RNF151, CPSF6, TFDP1, SPHK2, ZBTB48, COPS8, ZBTB1, CRADD, CTDP1, NCAPG2,
IRF5, REXO5, ZCCHC8, SF3B6, MAML2, SSBP3, C19orf47, TXK, RAD23A, ZFP36L1, JAK2, MYNN, SHFL, COPS7A, CLOCK, FANCM, DYNC1I1, DOK1, PSEN1, KMT2A, A0A8I3N4V5, LEO1, UNCX, PSMA1, SMC4,
LOC119877302, NPLOC4, ARPC1B, A0A8I3RR07, SUN1, DDX11, JMY, MED13L, RIT2, NR1H3, TRRAP, CNPPD1, ADK, RAVER2, CDK5R1, SYCP2L, POU3F4, LOC607149, MED19, PPM1F, KLF5, ZFR, PIK3CB, GTF2H1, A0A8I3Q587,
FOXH1, PTPN12, SNRPD1, HAPSTR1, ADAD1, A0A8I3N589, ZBTB44, FBXO7, TSC22D3, XPO5, TRIM35, RXRG, PCGF1, P2RX6, GARIN5A, EVC2, A0A8I3NNX8, TRIM7, MED15, CREBBP, ZBTB37, DBX1, A0A8I3N9U0, RBM8A, DNAJC2,
MEOX1, KBTBD6, NSD1, A0A8I3PR71, CIAO2B, NRDE2, MRGBP, MAPKAPK2, TTK, POLN, DMAP1, MACROD2, LOC476394, LONP2, TELO2, SKAP1, SKIC3, UGDH, TFAP2A, FBXO3, CIRBP, UBE2O, DPF1, ZNF892, MAGOH,
CBX7, TOPBP1, A0A8I3PZP6, NUCLEOLIN, CCHCR1, A0A8I3N564, IKZF5, PMCH, TARS3, MED20, SH3BP4, USP49, CTBP2, CDYL2, ERH, ASCL5, MTAP, ZC3H12A, GARIN4, RCHY1, PMAIP1, DUSP23, A0A8I3Q4G4, C1H19orf33, ZNF32,
POLE2, ARMC8, MECP2, PPID, ORC2, LPIN1, CMTR1, NFYB, DSP, YY1, ZFP36, FKTN, LCORL, RPP21, A0A8I3RR41, LOC486757, NEDD4, GEMIN6, KIF2C, SNCA, RPS6KA5, HR, A0A8I3PQW5, LOC478184, RBM25,
ZNF148, ALS2, HIF3A, MAP3K20, LSM3, HLX, TRIM47, BNC2, PPM1A, SGF29, A0A8I3RZT1, ANAPC4, PCGF3, HDAC7, PAPOLG, A0A8I3MPR9, EXOSC9, FGFR1, ZMIZ2, NRF1, TCF7L2, LOC119868738, FIZ1, E2F1, PARK7,
PRKAA1, ZNF112, ORC1, GPS1, SLBP2, FAAP24, TEF, LAGE3, USP21, NT5C, MED18, NANOS3, ALKBH3, MATR3, RAD23B, NAA50, SERPINB10, A0A8I3NUP4, NOL10, C1D, AGBL5, KLF6, SMC3, DNAJA1, ZSWIM1,
E2F4, POU4F1, SIK1, ZNF644, KANSL2, A0A8I3PDI6, EEF1AKMT2, CAV2, ZMYM2, NFIA, TRA2B, HCLS1, BRD8, EGR2, GADD45B, IKZF1, LOC609886, DCP1A, SNUPN, PIK3C2A, PGBD1, MED28, CENPE, LOC111090401, VRK3,
FBL, RSRP1, A0A8I3P6L0, ANXA7, E2F5, ZFP2, ZNF554, LIN9, A0A8I3PNV4, PNCK, MYPN, PPP1R7, OGFOD1, MDFIC, MED22, RANBP3L, PRKD1, CBS, ANKRD6, NARF, HIC2, TDP1, MBD3L1, ZNF76, A0A8I3MZE1,
ZNF706, A0A8I3N0Z8, OCRL, NEK9, CDC25B, EHF, SMU1, MCM4, TCIRG1, CPSF4, TOR1A, LOC490422, ESF1, FSTL3, WDR48, ARHGDIA, BUD13, ZNF350, POU6F1, NFATC2IP, STRBP, ELK3, CYLC1, RB1CC1, MEX3D,
CSTB, PRDM6, AKAP17A, PTPN20, NEMF, METTL1, RORA, NCAPD2, EXOSC7, WBP4, PINK1, LSM2, SARNP, DUSP3, LOC100683373, ZNF214, WWC1, MYD88, A0A8I3N264, GSKIP, HNRNPD, NAA15, SNRPD3, RAD9A, ASF1B,
ZNF687, SIPA1, WDR13, ASH1L, RTEL1, LOC102157138, CARF, AIPL1, CHEK1, DDX20, PPP1CB, ZSCAN18, PIR, LOC612523, TRIM41, E2F7, ANKRD37, ZC3H7B, EIF2AK1, CASP9, TXNL1, IRAK1BP1, PRKD2, FERMT2, A0A8I3S4R9,
TFAM, MAX, BRD7, TRIM68, CERS3, TIMELESS, A0A8I3P8S6, TFIP11, RNF10, GTF2A2, LMNA, SERGEF, ZNF16, CYLC2, A0A8I3RU19, PSMA3, NR2F1, RPL10L, REXO2, TEAD4, ATXN3, SNRPG, ANKRD44, GRK5, INTS2,
NUAK1, XPO7, NAF1, VEZT, ZNF774, ANXA11, DYNLT4, LOC119876965, SAP30, RANBP9, DDX41, SIRAL1, CASZ1, ARG1, STC1, TSHZ3, PARPBP, SMC6, UBXN1, PTK2B, KDM6B, ARB2A, A0A8I3N8D2, DGKZ, SIN3A,
LOC100687756, POU3F1, MAGOHB, CNOT11, A0A8I3P6M7, PPP2R3C, IRX1, DMC1, SYCE2, G2E3, ZBTB20, KDM4C, FAM53C, MED17, NCOA7, ZNF385A, FAAP100, PHF21A, PFDN2, TREX1, CTNNA2, A0A8I3S7E8, MED12L, A0A8I3MM34, TONSL,
SENP5, RNF138, ACTL6A, NABP1, FEM1B, MMP14, FANCG, WDR77, DIAPH3, EED, CUL4B, RFWD3, DNASE1, PSMC3, DNAAF4, RTF2, NR1I2, SPTBN1, INO80E, LOC606831, RBM38, ZBTB33, PTPRE, IPO11, EXOSC4,
PGM2L1, ZBTB25, A0A8I3P1R1, PHF20L1, MEF2A, LOC481709, A0A8I3PBR0, PPWD1, KARS1, MED13, CHUK, LSM6, ZNHIT1, ZNF605, MED30, NOC4L, GSTP1, RING1, POU4F3, ANXA5, HMGXB4, MYBBP1A, LOC612605, RHOB, LIN28B,
DUSP8, TRAF4, PHF20, TRIAP1, PRPF3, TFCP2L1, PLD4, PANK2, PDZD2, RNF17, DCAF6, RPL11, LPP, GMFG, DPF3, ZNF567, ZZZ3, ZYX, ZNF318, SMARCA4, PTPA, CXXC4, A0A8I3QC65, ZSCAN20, CNOT6L,
NCAPD3, NHP2, NMI, A0A8I3P325, GTF2H4, LOC609753, LOC119867218, MEFV, KCTD15, PELI1, UXT, AFF1, A0A8I3NG29, TNPO1, BIN1, U2AF2, SPDL1, CNOT4, A0A8I3P3Q2, BAZ1B, EAF1, PITPNA, METTL5, HSPA12A, CRNKL1,
LOC106560188, SF3B4, MCM8, NFYC, CNOT10, SDCBP2, MTMR2, THOC2, LOC119879134, CIMIP2A, RPS3A, RAPGEF1, A0A8I3PYI0, EIF2AK2, A0A8I3MLN3, PRMT2, RAD1, SIRT5, MSANTD4, RBFOX3, CNBP, GARIN1B, IPO9, TPX2, IGFBP3,
RRP12, LOC100688271, MYLK2, KMT2B, WASL, KEAP1, DHCR24, LOC119874625, EP400, DVL2, A0A8I3RWN5, TGM2, ZC3H8, TRPS1, DLG1, URI1, HP1BP3, A0A8I3NY25, FMR1, SMAD2, POU2F3, SSU72, USP46, FST, FKBP3,
ZBTB6, HNRNPK, GTF2F2, HOXD12, MBNL2, RGS14, MSH4, NIBAN2, ELP4, GTF2E2, CAMK1, ZRANB3, NUP42, SPO11, PJA1, KCTD13, CDC26, RBBP8, FAM120A, ARRB1, KLF12, A0A8I3PWM5, WDTC1, ZNF175, SFSWAP,
A0A8I3MJC5, YJU2, NUF2, PRMT6, TBCK, BRD1, BCL6, A0A8I3Q2X5, DERPC, ASCL4, UBA2, ARHGAP39, OVOL2, PREB, KIF22, SOX13, A0A8I3P6F9, CTDNEP1, A0A8I3Q0Z9, SPATA22, ESS2, A0A8I3N4M9, SUPT16H, ITCH, CFAP68,
CDC45, LIMK2, A0A8I3MEA4, HNRNPA2B1, A0A8I3PFQ2, ZC3HAV1, PISD, MX1, CDC27, JUND, WDR33, UPF1, TLK2, HNRNPDL, MBNL1, DIP2B, CDIN1, CALCOCO1, STK24, SRGAP2, BEND2, PSMC3IP, SPAG8, RMND5A, SMAD1,
SEPSECS, A0A8I3Q0G1, EXOSC1, DCAF1, BORA, MAB21L1, NFIX, CASP3, FER, CWF19L1, CAMKK2, DUSP26, ERICH6, SART1, VPS4A, PUS7, TAX1BP3, CALR, NOC3L, A0A8I3MU46, ELAVL1, PBRM1, BCLAF3, RBPMS2, C9orf72,
ARIH2, C1QBP, PIP5K1A, TXNL4B, CIBAR1, A0A8I3P4M1, MAPKAP1, ECSIT, MAP3K7CL, FBXL5, DGKI, SENP1, ZFTRAF1, RWDD3, RUVBL2, A0A8I3NJS9, LUZP1, ACRBP, ICE2, SMARCA2, A0A8I3Q2V8, ZNF710, HDAC8, XRCC6, DDN,
A0A8I3P0W3, RALGDS, ATOSA, RSL24D1, TRIM21, INPP5K, E2F6, DACT1, CHADL, PCID2, PLEKHF1, PDCD6, NOCT, MAPKBP1, A0A8I3PKA5, RCOR1, A0A8I3S9X7, RSPH1, A0A8I3PAQ7, MVB12A, RXRA, SRSF2, JMJD1C, SATB1, GNA13,
SNAPC4, CRYM, BOP1, DNAJB8, TTC4, MAT2B, RAD51B, ZNF584, SMURF2, MRTFA, MEPCE, HMGB3, ESRRG, C20orf204, MED9, SNRPB, SF3A3, CSTF3, PPARGC1A, BCL2, LSM5, H1-8, NDRG2, DBP, BECN1,
SSRP1, NEXMIF, RUFY2, DHX32, SNRPD2, TRAF6, LOC119866572, HERC2, OTUD5, DCPH1, BUD23, MAPKAPK5, MFAP3L, CWC27, SIRT7, STN1, A0A8I3MN01, GTF3C4, LOC119874304, MYZAP, GTPBP4, PPM1D, A0A8I3P2H8, LOC475707, ERCC6L2,
CDK8, A0A8I3PMM4, INTS12, SF3B2, ZC3H15, WDHD1, ZC3H6, CDC16, HOXB8, ASPA, A0A8I3RNV7, ZNF576, CWF19L2, GPS2, DHX9, MTREX, DDX1, MLLT11, SNRNP25, SRCAP, INTS3, USP44, RGS17, BMS1, UBQLN1,
COPS5, NHEJ1, AKAP7, KPNA3, KAZN, A0A8I3P6E0, BATF2, PIAS4, SUV39H1, MYO1C, RCAN3, LOC607844, A0A8I3ND75, LOC119881680, A0A8I3PVH6, A0A8I3MJX6, TBL1XR1, SNRPN, RBM3, MUSTN1, RIOX2, SPRYD4, CNOT7, POP1, LOC100685822,
DCUN1D1, EIF2S1, PRKCI, ZNF333, TAF11, C1orf174, LHX6, MN1, TAF3, PTPN23, STAT1, CPSF7, TERF2, LUC7L2, CCNT2, PRKCB, A0A8I3PRP9, NAA11, SYK, NTMT1, IGF2BP2, CTNNBL1, SMARCAL1, LOC119864623, CYGB,
PDS5B, MED31, ZNF641, SETBP1, ADPRS, OSGEP, SART3, XIAP, CWC22, DYRK3, BRMS1L, A0A8I3NZE4, COPS3, EID1, JAK1, EIF3G, EXOSC2, USP43, LOC100685292, LOC479600, MBD1, BAG6, MAD2L1, SAV1, FUBP1,
ERBB4, H1-2, HOPX, TRIP12, RCOR2, H2AZ2, ZNF41, SRSF5, AGL, LOC609469, A0A8I3Q8U2, HMOX1, PROX2, INPP4A, CTR9, MORC2, GTF2H3, BCL10, PSMC4, WDR37, OAZ2, FGF10, SMARCC2, A0A8I3MMV0, TCEAL1,
CEP164, A0A8I3MN89, A0A8I3PJM3, INVS, PSMB11, KIF4A, TSC2, POLR2J, LPIN2, TXN, HAT1, CDK5RAP3, A0A8I3MME4, KAT14, RPRD1A, RERG, LBR, ZBTB12, ACAD11, RPRD1B, PRPF38A, SMG7, POU2AF1, ANAPC5, RPE65,
FTSJ1, LRP1, FASLG, NDRG1, NUTF2, A0A8I3MKG0, PRUNE1, MCM5, MAEA, ENY2, MED25, GARIN1A, HEXD, FLAD1, HPF1, FLI1, STRADA, KIN, CMSS1, SKIC8, LOXL2, PLSCR4, NRADD, ARID2, NICN1,
GCAT, FAM107A, DUSP11, IRF4, ZEB2, A0A8I3MU03, NUP35, SNAPC5, TIGAR, PDLIM4, RBM12, A0A8I3N326, DYNLL1, BARD1, LOC119881797, ZNF213, FXR1, TLE5, COPS7B, AJUBA, DFFB, SPATA2, A0A8I3NA67, PIP4K2B, THOC1,
CREB1, PITX3, LOC610150, ASB10, TRIM23, SPIN1, RUNX1T1, VCPIP1, PRKCZ, ADRB2, IRX2, RBX1, PLSCR3, SURF6, MOB2, KHDRBS1, IKZF3, MED8, MTA2, PIK3R2, DHX8, CELF2, ZNG1, PFKM, IPO13,
FIBP, SRRM1, DHRS2, A0A8I3NED1, DNAJC17, PKN2, TBC1D1, HIPK3, ZNF550, IKBKE, BPTF, THRAP3, A0A8I3MM36, PLCZ1, PARP1, UBE3A, PRPF4, CLIC3, SUGP2, HNRNPH1, ACTR5, GADD45GIP1, A0A8I3NP67, NRIP2, LOXL3,
PSME4, HJURP, FUNDC2, GLYR1, TAF5, KDM6A, BBX, A0A8I3P4C0, GTF2A1, A0A8I3MZF9, ISY1, TTC3, RGS22, MYO6, PHLPP1, CERS4, CTNND1, GDF15, PHAX, MED24, LHPP, AZIN2, CCNC, DAPK1, EME1,
POLR2G, SFRP4, ZIC4, A0A8I3S3G2, CACNA1A, POU3F3, REPIN1, NABP2, MAP1S, ELP2, MIER2, A0A8I3NQQ8, MAML3, NCOA6, CDCA4, A0A8I3PPQ0, INAVA, CENPK, LOC100686622, PWWP2A, SMG5, TACSTD2, LOC102154094, POU2F1, SMAD4,
KBTBD2, RBBP4, A0A8I3PRV9, ZNF541, CLSPN, ZNF132, SNRPA1, BACC1, PLSCR1, BTK, ABL1, CAD, MIER1, SPMIP6, HOXA4, SWAP70, ZNF358, TFCP2L6, NXF1, IQGAP1, LOC100684414, SH3BGRL, RANBP17, CNOT8, AURKAIP1,
CAPN2, SIX1, PIF1, NR2C2AP, ERGIC2, POLD3, MXD1, CPLX2, XPA, MED29, ASCL2, A0A8I3S383, EEF2, LRRC41, DUSP18, CAMKK1, CSE1L, ILF3, METTL22, GPER1, TENM4, FBXL17, CUTC, PNN, TNP1,
WDR5, CEP43, EIF4A3, HDAC10, LOC119879793, DUS1L, FBXO25, LOC610578, NUGGC, DIAPH1, A0A8I3MXB5, TSSK6, ATF7IP, TBPL2, CBLL1, RARS1, C9H9orf78, CHP1, RCAN1, A0A8I3S0H7, PSIP1, HOXB3, SREBF1, HCFC1, PFN3,
PCGF5, LITAF, TRMT10A, PRKCG, POLR2L, HYLS1, GCKR, ZNF202, RBFOX2, CHMP4B, WDR82, ERRFI1, RCC1, RALBP1, BIVM, ZNF692, POU2AF3, INTS13, TAFA2, HARBI1, LOC100683724, NUDT21, GTF2F1, RBM45, MED16,
MYG1, CBX5, BRWD3, MAEL, ZMYND11, LDB1, A0A8I3NBB6, RNPC3, MDM4, SRSF1, MAB21L2, MNS1, UBA1, UMPS, CTC1, A0A8I3PEX4, CCDC69, RFX1, HIRA, PCF11, RAD51C, MYCL, RMDN3, SHPRH, FBP2,
PDZD7, NUDCD1, CXXC1, LOC102151775, GYG1, HTT, GARIN6, NCOA5, FAM193A, SMARCE1, RORC, BEND6, ANAPC7, CBX4, MEIOSIN, CRYAB, CENPI, OGA, A0A8I3N044, ORC4, THAP12, RAB28, CASC3, TEAD2, HNRNPU,
THRB, DDX24, RNGTT, A0A8I3PUR5, RAD21, PUS7L, TXNDC9, SRSF9, GH1, LOC100685895, ZNF335, IER2, CDK10, TAF4B, SREK1, ELL, PA2G4, BCL9L, LMO1, FHIT, ROCK2, MYRF, AEBP2, TRIM6, A0A8I3N5I9,
FOXP1, CPSF2, REC8, CDC5L, STRADB, UBA7, NASP, THAP10, ORC3, RBPMS, RBKS, BUB3, FIP1L1, DLST, ORC6, GARIN5B, TMCO2, UBR2, TERT, RYBP, DNAJB5, SETMAR, ZNF384, RBM42, PIBF1,
NF2, DDIT3, CUEDC2, DTX3L, RUVBL1, NFYA, TCF12, JDP2, COPS6, PCGF6, FLT4, NOP2, SORBS1, TENT2, USP16, RORB, DDX23, DQX1, POLE, PTOV1, GYG2, RCAN2, USP3, GTF2E1, UPRT,
WWP2, MICAL3, USP7, A0A8I3NCT1, A0A8I3MTZ2, ATF1, ERCC4, ZNFX1, UBIAD1, NUDT16L1, SUGT1, CERS6, A0A8I3Q1Q0, XRCC3, HNRNPAB, HDAC2, ZNF768, SRPK1, ATF6B, METTL21C, SESN1, NFIB, A0A8I3RZA1, NCOR2, MYB,
USP8, NSMCE2, IRF8, A0A8I3MBB3, LOC120285835, CTSG, CFAP299, ADAR, DGCR8, LOC119877792, WDR83, TJP3, GGNBP2, SMUG1, KAT2B, MRPL19, UBTF, SAE1, NUBP1, CAMKMT, ARID1B, ZW10, TADA3, DCLRE1C, NCOA2,
PLEKHO1, ARPC1A, LOC119870876, SUPV3L1, POLD2, RNF114, TADA1, RHOC, SLBP, TEN1, HEXIM2, FOXN4, A0A8I3PE01, AFF2, METTL27, ARL4A, SETD5, CD2BP2, TRPM7, UBA3, MSI1, A0A8I3PHW2, IKZF2, NEIL2, CWC25,
EMG1, CHP2, PAN2, A0A8I3N4T6, TRADD, IPO8, RALGAPA2, PKN1, TFEC, FANCA, ZFP42, A0A8I3N3I9, LRR1, ETS1, ASCC2, NAMPT, NDUFAF3, TRIM66, ECD, PANK3, BICRA, EPM2AIP1, TENT4A, RNF146, ASCL1,
NR5A2, DOCK10, PRR19, SUGP1, HDAC11, G3BP1, GEN1, POLR1C, SEPTIN7, FOSL2, DBX2, TAF5L, POLR3G, LSM8, SVEP1, ACOT13, CINP

Genes annotated directly: is active in, IBA | located in, IEA (2175):
A0A8I3MXU4, FOXI2, CARNMT1, PLAG1, TLDC2, L3MBTL4, SP4, LOC119878356, PHF1, APLF, INSM2, EBF1, LOC102156856, MBD4, GATA3, SALL2, DNAJC9, MYOCD, CCDC137, SP9, FANK1, ZFHX4, EXOG, LOC119868744, RNF111

GO term: nucleus
A membrane-bounded organelle of eukaryotic cells in which chromosomes are housed and replicated. In most cells, the nucleus contains all of the cell's chromosomes except the organellar chromosomes, and is the site of RNA synthesis and processing. In some species, or in specialized cell types, RNA metabolism or DNA replication may be absent.
Identifier: GO:0005634
Synonyms: cell nucleus
Parent terms: is a intracellular membrane-bounded organelle
Child terms with annotated genes: nuclear envelope (294); nuclear microtubule (1); nuclear lumen (2762); nuclear inclusion body (7); germ cell nucleus (15); pronucleus (11); nuclear protein-containing complex (1301)
